# V, left, lateral hemisphere

Organism: Homo sapiens
Source: Harmonizome dataset Allen Brain Atlas Adult Human Brain Tissue Gene Expression Profiles
Set type: tissue
Association: gene-tissue associations by differential expression of gene across tissues
Measurement: gene expression by microarray

High expression (1643):
SETD5, ZNF282, CCDC144NL, ZBTB14, GABRA6, NBPF11, MKRN2, LOC441728, KCND2, BAG5, PSD3, C20orf203, CARMIL1, MACROH2A2, TRABD2B, KDM4C, LOC157562, ARF6, POLR1D, MIR4453HG, NBPF15, TDRD6, ZNF596, RBM26, DDX20,
RBM23, ARAP3, PTEN, ZNF501, RNF103, LOC100133315, LINC00526, NUP42, LHFPL6, DDX31, SLAIN2, IQCC, RNF146, POLR2B, PGCKA1, PPIG, PRSS55, PRKAB2, RHOXF1, UBA2, FBXO4, CENPVL1, PUM2, SRSF10, PURG,
VPS26A, RBM15, MEPCE, POLA2, NUP58, CRTAM, DENND4C, PCDHA8, POFUT3, ANKRD12, LIN7C, ANP32E, KHDC4, JMJD1C, CHD1, XPNPEP1, C3orf62, SMCP, SPOP, RMND5A, SETD2, SESN1, MED23, MINDY2, ARID2,
GSE1, HSD17B11, ABO, ZNF76, APMAP, SOCS5, NR1D2, ZNF57, SMC3, CNOT2, CASP8AP2, PHIP, EEFSEC, KIF20B, OBI1, NKAPD1, RPL4, EIF1AX, FAM135A, PRRC2C, RALGAPB, ZNF441, GEMIN4, HNRNPA3P1, CCDC18,
MAGOHB, MCPH1, ZFY, ERRFI1, TOP2B, SRSF11, GOLGA8A, LOC100289026, ALX3, FAM193A, TCF19, NEMP1, DESI2, KIF25, MCU, ALG10B, PRPF38B, USP15, TMEM129, RMP64, LOC730268, KIF1B, FBXL5, HEATR3, SCNN1G,
VPS45, EPB41L5, SNRK, FKBP14, CCDC144A, SHCBP1, CTCF, OSER1, KTI12, TRAPPC2, HTR5A, PPM1B, TTC17, NRG4, INO80, DENND4A, PPFIA1, DHX9, ARMC8, ZFP30, HERC2P4, MTERF2, EML5, ADAM9, KLRB1,
RPS6KB1, TARDBP, RPL3P2, USP49, P4HB, MGAT4A, MBTPS1, SLC26A5, TRIM9, MALT1, USP44, SLC10A5, SNW1, PRKAB1, UBE2J2, WDR33, CAND1, ATAD5, GGNBP2, ZNF670, FAF2, TRA2B, SETDB1, GRIA4, NHLH1,
MICB, LOC493754, H3C13, BCLAF1, NUP153, ZCCHC4, ZNF207, PSIP1, ANAPC10, BCL2L15, TYR, SUPT16H, ZSCAN31, DCAF1, ERCC3, CHD4, ANKRD36C, ABHD18, RFXAP, GPR137C, RPL18, REV1, ELP4, LOC285074, ARID4B,
NAB1, SHPRH, RNF148, BBS10, DGKE, LINC01560, FLJ37201, TBC1D23, PI4KB, ATOSA, EPC1, CCDC117, USP47, CTDSP2, ESCO1, AQR, TSPAN9, RNF166, NUP98, ZNF429, LOC649294, CPLX4, CRK, EIF2S2, FAM120B,
LCLAT1, SASS6, PDE4DIP, ATL2, CUL3, AFTPH, RAB28, ABCD2, HNRNPD, LINC00667, TRIM55, MTPAP, RBM39, MATCAP2, DNM3, MPZL3, ZBED8L, RBAK, PDLIM1, SMC5, TAF2, RLF, ZNF451, SUSD6, DPH6,
TEKT3, CASP12, CYB5R4, RAF1, SMCHD1, LTBP3, FANCM, HSD17B13, FGF20, NXF1, UTP14C, PALB2, CD2AP, SS18L1, GPHRB, ELOA, IQSEC3P3, EIF2S3, ZIC2, ZNF678, SYNCRIP, PRO2012, H3-3B, LAMC2, ZNF585A,
CST6, PER3, RSF1, ASNSD1, ZBTB41, LOC646127, ZNF248, TPR, THAP12, KIN, ZNF180, CCT8, KBTBD4, ZNF250, SMARCD2, RAB3IP, PDXDC1, COL13A1, POU2F1, MPP4, HDHD3, LOC643441, ZNF200, AFG2A, PARG,
DOP1A, SEC24B, U2SURP, MBTD1, HNRNPA3, USP32P2, DHX29, DIPK2A, ZNF337, MICA, GTF3C4, TUBGCP3, PAN3, MFAP3, USH1G, PNISR, DEK, HAUS3, LOC644135, PCGF6, TUBE1, PHTF1, EED, RPS6KB2, RIOK2,
BRWD3, ZNF738, CEP68, BORA, BANK1, GTF2A1, TTF1, OXA1L, RPA1, ZC3H11A, AMY2A, PAXIP1, RAD21, DUS1L, H4C1, SUMO2, LIPJ, NBPF1, ZBTB38, RABGGTB, RNF5, ZDHHC21, VEPH1, ZNF430, CERKL,
SMG1P1, NBPF10, PHF20, NBEAL2, FGF5, LOC100131289, ZNF251, SART3, ZNF304, CIART, ADAM22, QRICH1, CREBZF, MRGPRF, NPAT, NEU1, PRSS30P, SNIP1, ERCC5, HIPK1, VSIG8, SLC25A27, ZNF433, LIMA1, SIRT1,
HOOK1, CGRRF1, LOC100133299, CHIC2, ZNF644, MTERF1, FMR1, SPATA9, ZNF709, INTS6, MED13L, ELMO2, ARSK, RSBN1, NRIP1, AEBP2, PRIMPOL, CBS, H4C5, MORC3, APPL1, MSANTD2, ZIK1, ATF7, FBXW2,
FUS, PRRC1, POLR3F, CTDSP1, RAPGEF6, ZNF493, ANO1, CCNG2, CA10, RBM4B, COX10, TMEM161B, ZFC3H1, ZNF211, ZNF292, DHX15, ZNF521, DDX47, FBXO5, ATRX, AMBRA1, NKTR, ING3, TFAP2A, FIGNL1,
KRIT1, LGALS3, PWWP2A, MNAT1, SMAD1, ZNF233, YEATS4, ATAD2B, TRIM33, CCNT2, METAP2, DDIT4, DCAF8L2, ATF1, RPIA, IFNE, NFRKB, NOD1, RINT1, MGC27382, PCMTD2, ZNF589, CNOT6, KCTD6, TARBP1,
ZNF300, NHEJ1, AKAP9, CCSER1, LCOR, KAT5, PPARG, FAM110B, EDRF1, ZNF564, STAG2, ERP44, PCF11, ADPRM, GNRH1, UTP18, E2F4, EEF1AKMT2, LMAN2L, SERBP1, CTSF, TRAPPC8, ZNF681, TCAIM, HNRNPM,
CEP85L, GNRHR2, SREK1IP1, KIAA1586, TDP2, ASPH, FUT2, ZNF112, LOC284825, GTF2F1, CCT2, HDX, WDR89, AFF4, GPAT4, RBM12B, ZC3H7A, PHAX, PSMD6, HPCAL1, CLK2, NUP54, RALGAPA1, TBC1D3F, HBS1L,
MYNN, HNRNPH1, INTS10, BDP1, UHRF2, ERC1, FCHO2, SCAF8, EXOC4, SETX, TXNDC11, SLC9A3-OT1, CENPC, MICU1, GPATCH8, ABHD16A, BMS1P1, CPSF6, C2CD5, DMC1, TENT4B, CSGALNACT2, ANGPTL7, EIF4B, NUP160,
MROH8, METTL13, STYX, TMEM62, SCN2A, ZNF484, ZFPM2, DDX56, TMEM128, HECTD1, FRY, CHD9, MADD, RRN3, LOC100131471, SMIM13, STAM, RTL5, LOC100128174, MAP3K21, TRMT11, XRN1, CHD1L, ZNF830, NCOA5,
EIF2A, GPBP1, PPM1H, NRXN3, SON, TAS2R20, OR10K1, REL, ZRANB2, HPS4, C11orf58, USP1, VAMP4, ZNF776, KLRA1P, MRFAP1L1, ZNF682, CCDC93, SENP7, PDE12, MRPS5, ASB7, TIA1, ZNF197, DCP2,
ENO2, SLC25A38, CBLB, ZSWIM1, ZW10, USP34, H3Y1, SEPHS1, TBP, LOC100130357, FSAF1, GIT2, ZBTB11, PCDHGB3, HDDC2, TCP10L, RALGAPA2, TLE5, NANOG, NR3C1, PRIM2, MORC2, KAT7, RELN, COIL,
NBPF8, ZKSCAN8P1, CASP3, H4C3, ZFP82, NT5C3A, ZNF182, BPTF, HERC3, ABHD13, GCC1, DNMBP, PIK3R3, GPHN, ZNF836, ZBTB34, NOVA1, ZNF507, RBM17, RALGDS, KDM6A, CAMSAP1, NOP2, NARS2, TERF1,
ICE2, BUB1B, JADE1, IGBP1, TTC33, LYSMD3, EXOG, COG4, ZNF655, PRKRA, EPC2, SEC24A, PDK1, EPG5, YY2, NAPRT, TSNARE1, CWC22, NUP205, TFAMP1, BOD1L1, ZFP37, NSD3, PTPN18, YTHDC1,
EPB41, ZFX, TPRA1, ENPP3, OXSR1, SMAD4, DEFA3, TSHZ1, RCOR3, BARX2, ULK2, PCGF3, TBCCD1, SMG1, TRIM47, SLC24A5, PMS1, SRSF8, LOC253842, NRF1, YAE1, ZC3HC1, MAP3K9, NCAPD3, H3-5,
NAA16, SCUBE2, ZNF281, PCDHB15, C2CD3, MAPK6, LOC100289230, PAXIP1-DT, ABHD6, MARK3, GRIK2, SEPHS1P1, MKNK2, PANK1, SNRNP200, ANAPC16, NFIA, XKR8, ZNF280D, MON2, KHDC3L, LOC100287049, ZHX3, LRCH3, LYST,
MIER1, LCAT, MBTPS2, GCNT2, VPS54, CD40, GKAP1, SCMH1, HNRNPH3, PISD, RBM27, CUL4B, TASOR2, PECR, CNTLN, LINC02078, MARCHF7, FOXD4, HEXIM2, ULK3, TRAPPC11, SEC23B, UNC79, PCM1, GINS1,
ZNF761, TRMT2A, MCM6, MLLT10, CRYZL1, PLK1, LRRC40, ZBTB44, BEND3, NUDCD1, SLC16A9, SSRP1, HNRNPA1, SCLT1, FBXO22, PPP1CC, WAC, ADAT2, PDE7A, LOC653513, PDCD6IPP2, NUP210, TMEM163, RFC3, SECISBP2,
GALNT7, STAG1, RBMX2, ALS2, SINHCAF, ZNF121, GPATCH1, PIGS, ZNF75D, HNRNPK, ERCC6L2, HYCC2, RBBP6, METTL3, C18orf15, ZIC1, TLL1, NFKBIE, SUMO4, CCDC171, PKN3, TOP1P2, GABPB1, DHX32, KMT5B,
MAP2K6, TCERG1, CNPPD1, POU5F2, MTRF1, CDC25B, MAGEE2, ZNF28, ZNF175, TXNL4B, ANKHD1, PM20D2, ZNF595, PPP6R3, CREB1, PCMTD1, DET1, TOPORS, BTBD7, CEP120, TNFSF4, DGKD, ANKRD18B, RIC3, SCAND3,
MIIP, HNRNPU, RNF34, PLCG1, RCOR1, KCNJ3, LOC100130700, FAM184A, TIGD6, CDC23, IGIP, CNOT6L, FAM27E5, BTBD3, RPS8, COG2, BFAR, ZNF781, HNRNPDL, RFESD, PHKG1, WASF3, RIOK1, DEPDC1, SLC43A3,
CCNE1, KAZN, NBPF3, ZNF699, DUSP10, CHN2, CNTN6, EEF1A1, NEUROG2, PHC3, CEP57, ZMYM1, RBFOX2, MCMBP, TNF, ZNF840P, RNF111, ABT1, RASA2, PSG3, SKI, SVEP1, SLC38A9, RBL2, PIGG,
LUC7L3, ELL3, RRM2, ZNF267, PLXNB2, BLMH, ZNF22, TTI2, FREM1, VIRMA, NUP88, SLC2A3P1, CKMT1B, PHB2, ZHX1, AP4B1, PCSK9, KATNBL1, TAF7, PLGLB2, DHX38, CCT7, FAM24B, PAPOLB, FAM13A,
AGAP11, MPP7, CIRBP, SNRPB, RPL15, PHF5A, GNPAT, SNRNP48, ZNF100, YIPF6, NTM, PCDHGB8P, WAPL, DRG1, AMY1B, ATP11B, BCCIP, ZNF566, ZBED5, DIS3, TDG, ACVR2B, GARNL3, RPL6, PREB,
PRP4K, TRPM7, CCDC89, FAM219B, SLC66A1, COQ8A, CAPN7, HNRNPA1P12, WDR11, LINC00900, ZNF567, PCDHA11, TRIM44, CCT3, DDX42, LOC729409, SLC75A1, NAB2, TCAM1P, TBC1D2B, CAPN15, ZFP91, ESM1, H3C3, GNE,
MTO1, ZNF543, KAT8, TAS2R4, OXSM, PTCHD1, TMEM39A, ARRDC3, DTWD2, KLHL9, MFAP1, TRIM32, SENP6, PPHLN1, PRUNE1, ZNF492, PCDHA1, SUGP1, UBAC1, BMPER, BTN2A1, USP37, CUZD1, LOC644006, HSPA14,
CPEB4, RPS7, KRTAP5-AS1, ATF4, MED17, POLE3, FRS3, MIEF1, HARS2, UPF3B, LOC646870, ZNF254, TENT4A, LPCAT3, ALOX5, CNPY1, ALG10, EXPH5, ZNF528, KIAA0586, YEATS2, COPB1, UTP14A, RNFT1, ZRANB1,
KCNK1, RELCH, LINC00312, SNHG17, DENND6A, ZNF599, TFAM, ZDHHC7, GSTA4, ZNF140, FHIP1A, RC3H1, MARCKS, FOXJ2, STK38, USP19, TBC1D20, WTAP, TAS2R45, MYEF2, ANKRD28, SRFBP1, KHDRBS1, ZSCAN16, MAP3K1,
GUCA2B, TMEM178A, RIC8B, ZNF222, VHLL, GPT, ZNF14, ZNF407, SYNGR4, C17orf58, ARL17A, TSPAN1, LYSMD1, PLA2R1, ZNF296, LOC81691, PLCL2, ZNF638, SPESP1, XPO4, CBLN1, ALDH1L2, PANK3, ZNF12, ZNF143,
RBM7, SGF29, CSTF1, SLC2A12, CFAP97, BTAF1, SGCZ, PCNA, TMCO1, PRPF6, GNB5, USP6, FOXN3, NBEA, SNX15, LNX2, IER3IP1, PLGLB1, TBL1XR1, RAX2, CRHR1, BRPF1, PRH1, ZNF660, CRY1,
CPLANE1, SLC25A44, NR2C1, SPIN3, ZNF749, SLC35G2, BCL2A1, THAP11, LINC00115, TUB, THRAP3, EPM2AIP1, PGBD3, ANKRD36B, DCLRE1B, APLP2, KBTBD8, QSER1, HLTF, THOC3, KBTBD3, APAF1, MED12, MICAL2, KRT18,
LOC100287497, LOC100129104, CCNL1, ARIH1, PLPP6, ZNF518A, AHCTF1, RHPN2, ETAA1, BAGE, POLR2D, CA4, LINS1, THUMPD1, DDHD1, RIC1, PPWD1, CCDC186, PUS7L, UNC80, CDK13, VAPA, GABPB1-IT1, ARHGAP4, ZSCAN26,
CCDC85C, NMRK1, SEC14L1, MBIP, RAD23B, ANP32AP1, UCKL1, CEP170, CHD2, PIKFYVE, SHLD1, PDZK1, KARS1, MTMR7, TSEN2, CNOT4, ZDHHC2, SF3B3, HNRNPA1L2, CWF19L2, TGFB1I1, CALML4, LGR4, RBBP4, SHMT2,
POLR2H, ANKDD1A, FAM156A, ING2, RFX7, PIWIL4, LINC00473, PRPSAP2, EMSY, ZNF845, SMAD5, ZNF514, TGS1, ZBED8, NELFCD, NOL12, BAZ2B, UBAC2, H3P6, RSBN1L, LOC729222, EIF3E, WFDC21P, PPT2, TOP6BL,
POLN, LUC7L2, UBAP2, SYT14, MTMR1, LOC100288367, HGC6.3, FRMD6, ARL5A, CSNK1A1, AHI1, ZNF382, PDPR, MCTP1, MSH6, KNSTRN, SEMA4C, HNRNPR, SUPT7L, LRRC3B, PPM1D, PCDHA5, SIRT4, NEBL, ZDHHC13,
URB2, TRMT1L, PDE6D, LEO1, SRRM1, CDK12, MAML1, STK17B, RIF1, THUMPD2, LSM14A, CENPH, SLC71A2, TTI1, ELF2, UBC, PCDHAC1, ZNF227, PIBF1, LURAP1L, NBEAL1, RPL5, CSPP1, DCP1B, SPMIP4,
SUFU, ZNF582, METTL14, ZNF770, PCID2, MEG3, DKFZP586I1420, CIDEB, MED24, DIS3L2, ZNF782, LOC256374, CKAP5, ESYT3, EXOSC8, TNRC6A, PURA, EDEM2, TSTD2, KBTBD7, PRORSD1P, CEP152, CRAMP1, PPP4R1, CFAP299,
MGC70870, SVBP, USP3, PCDHA9, MLH3, ARFGAP3, ZNF496, ST7-OT3, RPL14, SLF1, ZNF519, NPM1P39, ALMS1, AGAP9, TNPO3, USP4, RPL11, OR5B17, HFM1, BEST3, ARNT, TAF5, TPRKB, PPP4R3A, NOL11,
LSM6, NAA60, YTHDC2, ZC3H6, ZNF714, DTYMK, KCNK10, CDIPT, VTA1, RABGAP1L, PDE3B, PIGU, CLCN2, WSCD2, MBLAC2, SUN1, MAD2L2, VPS72, CEP44, FUT4, LOC100134173, NFX1, RPL13AP20, ICE1, LOC100288893,
AUP1, KLHL20, ZSCAN25, PRPF8, PCBP1, SYCE2, MACF1, MCM2, PCBP3, LRRC37BP1, MOGAT2, RWDD4, PCDHGA5, GID8, EOMES, H3C8, NCOA3, CEP78, GOLGA4, ANKRD10, MTF2, SLTM, ZNF439, TENM1, KCNRG,
HACD1, TWNK, ZNF654, SETD6, ZSCAN32, GLIDR, SPTY2D1, BTF3P11, METTL24, ZMYM6, ZNF266, GOLGA6C, COQ10B, TIMP4, ZNF473, ENTR1P2, ZNF671, ZNRF3, MRNIP, SPINT1, HMCES, DCLRE1C, DDX5, GNPDA2, XIRP1,
SLC25A41, ZBED4, RPS3, CDK8, RNF8, DCAF13P3, SS18L2, MKS1, PHF3, PGBD1, CLK3, GTF2E2, CTBP2, NUFIP2, TCF4, ARL5B, ERI1, RPL34, TOP3B, DAB1, PTPN2, ZNF91, ACSS2, RUFY2, RIPPLY2,
MALAT1, LOC100132705, VPS52, CBLL1, BAZ2A, ERCC6L2-AS1, EIF4A3, DEPDC5, OSBPL2, CRB1, UBR4, ZNF287, MZT1, PRPF38A, PRPF39, EXOSC7, PABIR1, CATSPER2, LOC100132240, ARHGEF10L, ZNF134, SMPD2, NFIB, CLIP1, PGM5-AS1,
NREP, DDX50, GLB1L3, POLD2, KCTD2, LINC00467, ZNF26, ARHGAP29, SRSF7, USP16, SNCAIP, CEP295, NSD1, C2orf42, STXBP5L, EIF2B4, C5orf46, SNX25, MACROH2A1, CHDH, TFB1M, UCK1, TPCN2, RPL17, ZCCHC8,
LOC441204, ASB8, ANP32A, CSTF2, MAP3K2, LEKR1, ALPL, API5, TINF2, PSMD9, METTL25, MAF, DGLUCY, ZNF616, ANK1, CCAR1, LOC389831, SRSF1, UNC13C, RPL36AL, BAZ1B, ZNF547, PPIP5K1, ZNF606, JAK2,
UPF3A, RPL9, TOP1, CHD7, LOC730110, PIAS1, HNRNPLL, FSTL5, DRAM2, PROSER1, RXRB, MPLKIP, CNEP1R1, CLSTN3, THAP2, SLC35A3, RPL12, RAB43, CDH7, CCDC107, ACAP2, MLH1, CAMK4, GRM1, REPS1,
EIF4EBP2, SEC62, DPY19L2, NACA2, SYCP2L, DDX21, MCM4, TNS3, H2BW2, QSOX2, COQ10A, EEF1A1P24, CCNJL, GLCE, MTHFR, G2E3, NSD2, HNRNPA0, GALNT13, GPR19, NIN, SLC35A1, HIRA, DSTYK, RNF115,
ZDHHC17, VCPKMT, SMURF2, ZNF527, AGPS, OTUD4, ZSCAN21, NFYA, TMLHE, C14orf132, SLC33A1, MAF1, ZNF274, GNB3, GFPT2, SFMBT1, SFRP1, ZFP1, NPM1, ZNF224, LOC387820, NGDN, SYT4, ZNF384, FOXO3,
ZNF445, MSMP, MTRES1, GIN1, MXD4, INPP5B, C3orf38, PDCD4, TMSB15B, B4GALT3, ANKRA2, JPT1, HMGXB4, PKLR, ST7, GRID2, TNRC6B, RPL7, PTGR3, TUT4, CCNI, NGLY1, PLD5, PDCD7, SRCIN1,
GOLGA8O, ACKR1, XRRA1, PKN2, SALL4, TRIM4, H1-10, IST1, ZNF34, U2AF1, ZNF33A, TMCO6, XPO1, CTNNB1, ILF3, TMEM109, STPG4, ANAPC7, STAC, THOC1, B4GALT1, HERPUD2, SPSB3, OR13J1, PRPF4,
POT1, NDP, USP28, YBX1, TIAM1, COQ9, GTF3C5, SLC25A43, ZNF546, RBM4, CCNL2, ZCCHC7, PAXBP1, CKAP2, SIRT7, AGL, DCAF5, ALDH1A1, FZD6, RUMY4, KLHL23, ZBTB40, CTDSPL2, ADAMTS16, MEIS1,
ACSBG2, RESF1, SYNE2, ZNF669, ZNF148, RSL1D1, SNHG10, BEND7, RGPD1, LOC114224, POLDIP3, LXN, ST18, PI4K2B, TP53INP1, USP42, MCM8, SAMTOR, SGMS2, TXNDC16, SLC35F3, LINC00615, HEATR6, CT45A3, LOC100129616,
SYCP2, ZNF302, LMBRD1, SMG7, AREL1, SLC68A1, TMEM185A, ZSCAN23, PRPF18, RNF43, SNAP25, CCNQP1, KDM4A, NANOGP1, SMC6, FBXL4, CADPS2, UBA6, ATF7IP, ARB2A, ZNF136, CYB5A, MAB21L1, DUSP11, H2BC18,
KNTC1, ZNF680, GOLT1B, ZSCAN9, MBD4, SP2, UBXN7, KIDINS220, SUGT1P3, SRSF3, CCDC82, MRM2, ACADSB, PIGL, IGHMBP2, SDHAF1, RBM41, BMP4
